Compound: reserpine
Species: Homo sapiens
Database: DSigDB
Evidence: approved drug, PubChem bioassay activity

Targets (22):
- ABCB1 (ATP binding cassette subfamily B member 1): IC50 3.01995 uM; IC50 3.23594 uM
- ABCG2 (ATP binding cassette subfamily G member 2 (JR blood group)): IC50 26.3027 uM
- AHR (aryl hydrocarbon receptor): AhR Potency (uM) 12.5424 uM; AhR Potency (uM) 28.7255 uM; Potency 39.6627 uM; AhR Potency (uM) 68.4501 uM
- AR (androgen receptor): Ratio Potency (uM) 9.67104 uM; AR Potency (uM) 38.4923 uM; Potency 61.0063 uM
- ATAD5 (ATPase family AAA domain containing 5): Potency 10.0 uM; Potency 11.5774 uM
- BAZ2B (bromodomain adjacent to zinc finger domain 2B): Potency 28.1838 uM
- CBX1 (chromobox 1): Potency 39.8107 uM
- CYP19A1 (cytochrome P450 family 19 subfamily A member 1): Potency 16.7855 uM; Potency 27.2505 uM; Potency 56.025 uM
- ESR1 (estrogen receptor 1): Potency 0.8477 uM; Ratio Potency (uM) 1.19739 uM; Ratio Potency (uM) 13.9742 uM; Potency 15.089 uM
- GLS (glutaminase): Potency 10.0 uM
- GMNN (geminin DNA replication inhibitor): Potency 11.2202 uM; Potency 29.8554 uM
- KCNH2 (potassium voltage-gated channel subfamily H member 2): Potency 0.7943 uM; Potency 5.0119 uM
- KPNB1 (karyopherin subunit beta 1): Potency 11.5821 uM
- MPHOSPH8 (M-phase phosphoprotein 8): Potency 19.9526 uM
- NR1I2 (nuclear receptor subfamily 1 group I member 2): Potency 10.0 uM; Potency 35.4813 uM
- NR3C1 (nuclear receptor subfamily 3 group C member 1)
- OPRM1 (opioid receptor mu 1): IC50 4.152 uM
- RAN (RAN, member RAS oncogene family): Potency 11.5821 uM
- SLC18A2 (solute carrier family 18 member A2)
- SNUPN (snurportin 1): Potency 11.5821 uM
- TDP1 (tyrosyl-DNA phosphodiesterase 1): Potency 16.3601 uM
- THPO (thrombopoietin): Potency 31.6228 uM
